HTLV-1-associated myelopathy/tropical spastic paraparesis
Homo sapiens, Rat Genome Database disease ontology annotations

A viral infectious disease that results in inflammation located in spinal cord, has material basis in human T-cell leukemia virus type 1 (Deltaretrovirus priTlym1), which is transmitted by sexual contact, and transmitted by breast feeding. The infection has symptom spastic weakness of both legs, has symptom muscle stiffness, has symptom sensory disturbance, and has symptom spasms.

Identifier: DOID:321
Synonyms: familial spastic paraparesis, HTLV-1-associated; HAM; HAM/TSP; HTLV-1-associated myelopathy; HTLV-1-associated myelopathy/tropical spastic paraparesis; HTLV-associated myelopathy
Parent terms: is a myelitis; is a Spastic Paraparesis; is a HTLV-I Infections
Evidence codes: IAGP association of genotype and phenotype; IDA direct assay; IEP expression pattern; ISS sequence or structural similarity

Genes annotated directly (14):
- C3 (complement C3): IEP PMID:7561187
- CTLA4 (cytotoxic T-lymphocyte associated protein 4): IEP PMID:20945034
- CXCL8 (C-X-C motif chemokine ligand 8): severity, IEP PMID:26800845
- FOXP3 (forkhead box P3): IEP PMID:20945034 | disease progression, IEP PMID:28101786
- HLA-DQB1 (major histocompatibility complex, class II, DQ beta 1): susceptibility, IAGP PMID:25729550
- HNRNPA1 (heterogeneous nuclear ribonucleoprotein A1): IDA PMID:11984596
- IFNL1 (interferon lambda 1): IEP PMID:29990995
- IL21 (interleukin 21): IEP PMID:28378248
- IL27 (interleukin 27): IEP PMID:24041428
- KLRK1 (killer cell lectin like receptor K1): susceptibility, IAGP PMID:22170554
- MMP2 (matrix metallopeptidase 2): IEP PMID:10464559
- NFKB1 (nuclear factor kappa B subunit 1): susceptibility, IAGP PMID:22170554
- TNFRSF18 (TNF receptor superfamily member 18): IEP PMID:20945034 | disease progression, IEP PMID:28101786
- ZEB1 (zinc finger E-box binding homeobox 1): ISS from MouseDO
